Gene list: IUPHAR.LIGAND:56
Species: Homo sapiens
Database: Enrichr library DGIdb Drug Targets 2024
Set type: protein targets of a drug or compound
Resource: https://dgidb.org/

Genes (12):
A12M3, A12M4, A1BG, A2M, ABCB7, ABCD1, ABL1, ABL2, ALDH1A1, ALDH2, AOC1, HTR2C
